Organism: Mus musculus
Source: Alliance of Genome Resources disease annotations
Evidence codes: IEA electronic annotation

Associated genes (1):
- Ift43 (intraflagellar transport 43): implicated via orthology, IEA based on IFT43 (Hsa)

Disease: short-rib thoracic dysplasia 18 with polydactyly
An asphyxiating thoracic dystrophy that has material basis in homozygous mutation in the IFT43 gene on chromosome 14q24.
Identifier: DOID:0080293
Synonyms: SRTD18
Parent terms: is a asphyxiating thoracic dystrophy; is a autosomal recessive disease
